# Primary Cutaneous Follicle Center Lymphoma

Organism: Homo sapiens
Source: DisGeNET, all sources
Class: Neoplastic Process

Score below 0.1, mostly text-mined (19):
- BCL2 (BCL2 apoptosis regulator)
- BCL6 (BCL6 transcription repressor)
- MS4A1 (membrane spanning 4-domains A1)
- MYC (MYC proto-oncogene, bHLH transcription factor)
- KRT20 (keratin 20)
- RHOH (ras homolog family member H)
- BCR (BCR activator of RhoGEF and GTPase)
- CD79A (CD79a molecule)
- EZH2 (enhancer of zeste 2 polycomb repressive complex 2 subunit)
- HTC2 (hypertrichosis 2 (generalized, congenital))
- IL3RA (interleukin 3 receptor subunit alpha)
- IRF4 (interferon regulatory factor 4)
- MME (membrane metalloendopeptidase)
- PAX5 (paired box 5)
- TNFRSF14 (TNF receptor superfamily member 14)
- PDLIM7 (PDZ and LIM domain 7)
- FOXP1 (forkhead box P1)
- PWWP3A (PWWP domain containing 3A, DNA repair factor)
- MIR214 (microRNA 214)

UMLS: C1333171
